# glycogen binding

Organism: Aspergillus nidulans FGSC A4
Source: Gene Ontology annotations
Aspect: molecular function
Evidence codes: IBA biological aspect of ancestor

Binding to glycogen.

Genes annotated directly (1):
- ANIA_02425 (protein phosphatase regulator GAC1): enables, IBA

Identifier: GO:2001069
Parent terms: is a polysaccharide binding
